Organism: Homo sapiens
Source: ChEA3 tissue library, ovary
Content: genes co-expressed with the factor in samples of this tissue

Co-expressed genes (300):
LCE3D, FGF8, NDUFAF8, COL8A1, AC079150.2, RP11-715G15.2, RP11-402P6.13, CAPN12, CEMP1, MTND6P12, RP11-356M20.2, CST6, ARHGEF26, RPS28, ARL8A, RPL10AP2, RP11-889L3.4, LCE3E, TTI2, GCC1, GMPSP1, RP11-328L11.1, DNAJB5P1, RP11-113I24.1, RP11-126D17.1,
RP11-691N7.6, SOX15, RPS23P8, UBALD2, MT1M, CTD-2510F5.6, RPL10P3, BEX5, CETN3, CLIC2, RP11-563H6.1, OSR2, FGF23, RP11-306K13.1, RPL23AP57, RP11-777B9.5, THG1L, RP11-366M4.17, HOMER3, CTD-2062F14.2, SOAT2, SF3B5, RP11-8L18.2, MTND1P23, FASTK,
FAM180A, LCMT2, TBCA, XAGE2, PPP1R14B, STK33P1, RP11-74C1.2, ATP5MC1P6, RPS6P7, KISS1, ARTN, RPSAP73, KRT10, DPP6, RPS29, CHMP4B, PIM3, HMGN1P8, NACA4P, FAU, RPL37P6, RP1-22N22.1, RPL23P4, HMGN1P26, NOP56P1,
SFN, GARIN2, SH3BP5L, CHCHD2, AL928654.7, RNASEH2C, EMC6, PSMC1P10, HMGB1P5, AC144530.1, VSTM1, RP11-40C6.2, POP7, LORICRIN, EMD, NPM3, NSUN5P2, RP3-399J4.2, SIRT7, RPL12P16, ATP5MG, CTD-2015H6.2, WNT7B, NSUN5, RP11-603J24.9,
APH1A, FARSA, FABP5P10, SLC66A2, RPL27A, EMC3-AS1, RP11-1029F8.1, KRT81, RPS27A, MLLT10P1, HERC2P7, CCDC74BP1, ALYREF, RPS12, SYNGR2, RP11-380G5.3, MAFF, WFDC5, MTND6P24, SPAG7, JDP2, RP4-814D15.2, BCL2L12, PAGR1, RP11-359M6.2,
TAFA3, RP4-717I23.2, RDM1, MAGOH, RP11-235D19.2, TAGLN2, NDUFS6, C12orf71, TATDN2, RP1-199H16.6, CDS1, ZMAT2, RP11-392P7.1, RP11-174N3.4, PTPN1, POLR2E, RP11-36C20.1, RP11-542C16.2, TICAM1, FAM89B, ANK3, CRCT1, SLC2A4RG, RPL23AP58, AC016753.1,
SPRR2G, MT1P3, HMGB1P24, SYCP3, IL23A, AC006509.7, AC007228.8, RP11-582E3.5, PCMTD1P7, FRG1, AC008914.1, FAM25A, RPSAP55, AC000041.8, ITPA, MTND3P25, RP11-689E3.2, RPL34P6, PROSER2, RELB, NSA2, CMTM7, SVIP, MAP2K3, SLC25A37,
GSTP1, CHRNE, FRG1HP, RP11-66C24.1, IMP3, COXFA4L3, RHNO1, C5orf63, LAMTOR1, HNRNPA1P55, CYRIB, LSMEM2, RP11-883G10.1, PSMD3, AC068831.11, RP11-536P16.2, BANF1P1, RPL12P13, RP11-667M19.1, KAT7, SIVA1, AMD1P3, FTH1, MRFAP1L1, AC000089.3,
RBFA, MAL, H2AZ2, RP11-34P1.4, NOX1, ATP5MC1, UBN1, DOC2A, PBDC1, IER2, MED19, PARD6A, RPS4Y1, TMEM125, C1orf122, REEP4, ROMO1, ASF1B, RP11-314A20.1, RP11-162A23.5, TFAP2C, LARP4P, UBE2Q2P9, RP11-118N24.2, AFG3L2P1,
PKP3, LA16C-17H1.3, HMGB1P22, MT1E, BORCS6, SLIRP, RPL23AP38, SAMD1, CTD-2538G9.3, RPL23AP31, CDKN2D, GAGE12B, CIMIP2A, HMGB1P21, RPS12P23, RP3-378P9.2, CKS1B, MEN1, ANKRD2, RPL26P37, MBP, RP11-778J16.2, NDUFB10P2, KDF1, LAMP1,
MRPS26, NDUFB1P2, CTDNEP1, JPT1, Z97634.3, MT2A, RP11-477G18.2, TXNL4A, FSCN3, RP11-318A15.7, UBE2R2, CDC37, S100A14, ATP5MC1P3, RP11-688D15.1, KCNK15, THAP4, PA2G4P4, ZNF346, MTCO3P8, H4C3, LYPLA2, RP11-402P6.12, RP11-33E24.3, RP11-713P14.1,
ARMCX7P, TRMT112, TAS2R12P, TMEM120B, CLMB, EED, SNRPB2, SEC61G, SCNN1B, SLC75A1, RP11-377K22.2, ORMDL2, MRPL11, AC092933.3, DEFB103A, OR2AQ1P, RPS21, ATOX1, ZNF333, ANAPC11, RPL27AP8, GSTZ1, HMGB1P20, KB-1589B1.4, MED30

Transcription factor: NKX6-2 (NK6 homeobox 2)
